# prdx6

Organism: Homo sapiens
Source: Harmonizome dataset GeneRIF Biological Term Annotations
Set type: biological term
Association: gene-biological term associations from literature-supported statements describing functions of genes
Measurement: association by literature curation

peroxiredoxin 6. The protein encoded by this gene is a member of the thiol-specific antioxidant protein family. This protein is a bifunctional enzyme with two distinct active sites. It is involved in redox regulation of the cell; it can reduce H(2)O(2) and short chain organic, fatty acid, and phospholipid hydroperoxides. It may play a role in the regulation of phospholipid turnover as well as in protection against oxidative injury. [provided by RefSeq, Jul 2008] (NCBI Entrez Gene Database, 9588)

Genes (15):
YWHAE, SP1, PRDX2, PLA2G6, TGFB1, GSTM1, PRDX3, GSTP1, PRDX1, PRDX6, MPO, GPX1, ERP29, SFTPA1, TGFB2
